Organism: Homo sapiens
Source: miEAA, miRWalk Diseases mature

microRNAs (1):
- hsa-miR-214-3p

microRNA set: Kidney Failure Chronic
